peroxisome organization
Xenopus laevis, Gene Ontology annotations

A process that is carried out at the cellular level which results in the assembly, arrangement of constituent parts, or disassembly of a peroxisome. A peroxisome is a small, membrane-bounded organelle that uses dioxygen (O2) to oxidize organic molecules.

Identifier: GO:0007031
Synonyms: peroxisome organisation
Parent terms: is a organelle organization
Child terms with annotated genes: peroxisome fission (5); protein localization to peroxisome (11)
Aspect: biological process
Evidence codes: IEA electronic annotation

Genes annotated directly: acts upstream of or within, IEA (7):
- pex10.L (peroxisomal biogenesis factor 10 L homeolog)
- pex1.L (peroxisomal biogenesis factor 1 L homeolog)
- pex3.L (peroxisomal biogenesis factor 3 L homeolog)
- pex12.L (peroxisomal biogenesis factor 12 L homeolog)
- pex10.S (peroxisomal biogenesis factor 10 S homeolog)
- pex2.L (peroxisomal biogenesis factor 2 L homeolog)
- pex12.S (peroxisomal biogenesis factor 12 S homeolog)

Further genes annotated to more specific terms (11):
- lonp2.L (lon peptidase 2, peroxisomal L homeolog)
- pex11a.L (peroxisomal biogenesis factor 11 alpha L homeolog)
- pex11b.L (peroxisomal biogenesis factor 11 beta L homeolog)
- pex11b.S (peroxisomal biogenesis factor 11 beta S homeolog)
- pex11g.L (peroxisomal biogenesis factor 11 gamma L homeolog)
- pex11g.S (peroxisomal biogenesis factor 11 gamma S homeolog)
- pex13.L (peroxisomal biogenesis factor 13 L homeolog)
- pex14.L (peroxisomal biogenesis factor 14 L homeolog)
- pex14.S (peroxisomal biogenesis factor 14 S homeolog)
- pex26.L (peroxisomal biogenesis factor 26 L homeolog)
- pex5.S (peroxisomal biogenesis factor 5 S homeolog)
